regulation of peptidase activity (GO:0052547)
Caenorhabditis elegans, WormEnrichr library GO Biological Process GeneRIF Predicted zscore

Set type: genes predicted for the term from their co-expression with genes already linked to it

Genes (200):
aakg-1 aat-5 abts-3 ace-2 agef-1 akap-1 ampd-1 azin-1 B0546.3 bris-1 C34B4.2 C34F6.10 C44H9.5 camt-1 cdap-2 cdh-1 cebp-1 ceh-14 ceh-18 chc-1 ckr-2 cpna-1 daf-4 daf-5 dapk-1
del-9 dgk-5 dkf-2 dlk-1 dmsr-1 dmsr-8 drh-2 dyn-1 eat-6 egl-10 egl-19 egl-2 egl-4 egl-8 emb-8 esyt-2 exp-2 F21D12.3 F28C1.3 F32B5.6 F32B5.7 F46G10.2 F59E12.16 F59E12.6 fnip-2
gap-1 gbb-1 gcy-28 gdh-1 gfrl-1 glt-4 gon-2 gpcp-1 grk-2 hda-4 hif-1 hir-1 hpo-11 ida-1 ifb-2 igeg-1 ilcr-1 ilcr-2 itx-1 jph-1 K02F3.2 kcc-2 kdin-1 ketn-1 kin-1
klf-1 klp-4 lec-3 let-756 lev-10 lgc-50 lin-14 lin-41 lin-59 lpr-2 lst-6 madf-9 mak-1 mca-3 mef-2 mgl-2 mnk-1 mop-25.1 mpz-1 mrp-1 mrp-2 mth-2 mtm-10 nca-2 ncr-1
ncs-2 ncx-2 ndnf-1 nep-11 nep-2 nhl-2 nhr-5 nhr-88 nkb-1 nrx-1 nte-1 nxf-1 ogdh-1 olrn-1 pad-1 par-1 pat-12 pde-2 pde-3 pde-4 pde-6 pdfr-1 pes-7 phkb-1 phkg-1
pitp-1 pitr-1 pkc-1 plc-1 pld-1 plx-1 pmr-1 pod-2 prk-1 qui-1 rabx-5 rbc-1 rbc-2 rbf-1 rde-12 rig-6 rskn-2 saeg-1 scpl-1 sipa-1 skn-1 slo-1 slo-2 sma-9 srr-4
T04C9.1 T12A7.2 T28B11.1 tank-1 tat-2 tax-6 tbc-14 tbc-17 tent-5 tmc-1 tom-1 tpa-1 trk-1 trp-2 trp-4 trpp-8 tub-2 twk-2 unc-10 unc-103 unc-104 unc-11 unc-116 unc-13 unc-14
unc-16 unc-2 unc-36 unc-49 unc-53 unc-68 unc-79 unc-9 unk-1 wdfy-3 xbx-5 Y105C5A.15 Y17G7B.21 Y39A1A.22 Y54E2A.4 Y54G2A.26 Y70G10A.3 Y71G10AR.4 zfh-2 ZK121.2 ZK131.11 ZK470.2 zoo-1 ztf-17 ztf-7
